Compounds and their targets, Probes & Drugs
Organism: Homo sapiens

PD227685: ALDH1A1 (biochemical pActivity 4.5); SMN1 (biochemical pActivity 4.65); AMPC (biochemical pActivity 6.2)
WAY-629079: ALDH1A1 (biochemical pActivity 4.5); SMN1 (biochemical pActivity 6.5); HPGD (biochemical pActivity 4.6)
sulfanilic acid: ALDH1A1 (biochemical pActivity 4.5); TSHR (biochemical pActivity 4.8); NT5E (cellular pActivity 5.09)
Tris(2-chloroethyl) phosphate: ALDH1A1 (biochemical pActivity 4.55)
WAY-277750: ALDH1A1 (biochemical pActivity 4.55)
WAY-229805: ALDH1A1 (biochemical pActivity 4.55)
WAY-296550: ALDH1A1 (biochemical pActivity 4.55)
PD118845: ALDH1A1 (biochemical pActivity 4.55)
PHENAZINE-1-CARBOXYLIC ACID: ALDH1A1 (biochemical pActivity 4.55)
Syntelin: ALDH1A1 (biochemical pActivity 4.55)
m-Nitroacetophenone: ALDH1A1 (biochemical pActivity 4.55)
PD226636: ALDH1A1 (biochemical pActivity 4.55)
PD232386: ALDH1A1 (biochemical pActivity 4.55)
WAY-311472: ALDH1A1 (biochemical pActivity 4.55); ALOX15 (biochemical pActivity 5.3); LMNA (biochemical pActivity 4.9)
WAY-300032: ALDH1A1 (biochemical pActivity 4.55); AMPC (biochemical pActivity 5.5)
WAY-388997: ALDH1A1 (biochemical pActivity 4.55); AMPC (biochemical pActivity 5.6)
PD234015: ALDH1A1 (biochemical pActivity 4.55); FFP (biochemical pActivity 4.46); LAP (biochemical pActivity 4.11)
PD230861: ALDH1A1 (biochemical pActivity 4.55); FTL (biochemical pActivity 4.4); MAPT (biochemical pActivity 4.4)
WAY-626577: ALDH1A1 (biochemical pActivity 4.55); FTL (biochemical pActivity 4.7)
WAY-663234: ALDH1A1 (biochemical pActivity 4.55); GAA (biochemical pActivity 5.5)
MERADIMATE: ALDH1A1 (biochemical pActivity 4.55); HPGD (biochemical pActivity 4.45); RORC (biochemical pActivity 4.45)
METHYL ANTHRANILATE: ALDH1A1 (biochemical pActivity 4.55); HSD17B10 (biochemical pActivity 4.5); CFTR (cellular pActivity 4.52)
NCGC00379308: ALDH1A1 (biochemical pActivity 4.55); KDM4E (biochemical pActivity 4.55)
WAY-119132: ALDH1A1 (biochemical pActivity 4.55); KDM4E (biochemical pActivity 4.55); HPGD (biochemical pActivity 4.5)
Sp-cyclic AMPS (sodium salt): ALDH1A1 (biochemical pActivity 4.55); KMT2A (biochemical pActivity 5.5); MEN1 (biochemical pActivity 5.5)
PD229158: ALDH1A1 (biochemical pActivity 4.55); LMNA (biochemical pActivity 4.9); HTT (biochemical pActivity 4.9)
GLYCERIN: ALDH1A1 (biochemical pActivity 4.55); LMNA (biochemical pActivity 6.45); PPARD (agonist)
Tricaprylin: ALDH1A1 (biochemical pActivity 4.55); LMNA (biochemical pActivity 7.75)
PD228122: ALDH1A1 (biochemical pActivity 4.55); MAPT (biochemical pActivity 5.45)
PD228804: ALDH1A1 (biochemical pActivity 4.55); NPSR1 (biochemical pActivity 5.3); HSD17B10 (biochemical pActivity 5.4)
WAY-383724: ALDH1A1 (biochemical pActivity 4.55); POLB (biochemical pActivity 4.6)
PD231772: ALDH1A1 (biochemical pActivity 4.55); POLB (biochemical pActivity 6.3)
PD182325: ALDH1A1 (biochemical pActivity 4.55); PRKDC (cellular pActivity 5.05)
PD230308: ALDH1A1 (biochemical pActivity 4.55); RORC (biochemical pActivity 4.45)
ML077 Analog: ALDH1A1 (biochemical pActivity 4.55); SMN1 (biochemical pActivity 5.2)
L-152,804: ALDH1A1 (biochemical pActivity 4.55); TGR (biochemical pActivity 5.1); NPY5R (antagonist; biochemical pActivity 7.6; cellular pActivity 7.35)
WAY-298686: ALDH1A1 (biochemical pActivity 4.55); TSHR (biochemical pActivity 4.4)
Ethylvanillin: ALDH1A1 (biochemical pActivity 4.6)
BENZOPHENONE: ALDH1A1 (biochemical pActivity 4.6)
BENZYLACETONE: ALDH1A1 (biochemical pActivity 4.6)
